transmembrane receptor protein phosphatase activity
Homo sapiens, Harmonizome dataset GO Molecular Function Annotations 2025

Combining with a signal and transmitting the signal from one side of the membrane to the other to initiate a change in cell activity by catalysis of the reaction: a phosphoprotein + H2O = a protein + phosphate. (Gene Ontology, GO_0019198)

Link: http://amigo.geneontology.org/amigo/term/GO:0019198
Set type: molecular function
Association: gene-molecular function associations from curated gene annotations
Measurement: association by literature curation

Genes (16):
PTPRG, PTPRT, PTPRD, PTPRU, PTPRA, PTPRF, PTPRZ1, PTPRR, PTPRH, PTPRB, PTPRC, PTPRM, PTPRE, PTPRK, PTPN6, PTPRN2
